Pathway: EGF receptor (ErbB1) signaling pathway
Species: Mus musculus
Database: NCI-Nature Pathway Interaction Database, Enrichment Map gene sets
Note: members projected from human orthologs

Genes (32):
Egf, Egfr, Gab1, Gnai1, Gnai3, Grb2, Gsn, Hras, Kras, Mapk1, Mapk3, Nck1, Nck2, Nras, Pak1, Pik3ca, Pik3cb, Pik3r1, Pip5k1c, Plcg1, Ptk2, Ptpn1, Ptpn11, Ptpn6, Rasa1,
Shc1, Sos1, Src, Stat1, Stat3, Tln1, Wasl
